# plasma membrane organization (GO:0007009)

Organism: Danio rerio
Source: FishEnrichr library GO Biological Process 2018
Set type: genes annotated to a Gene Ontology biological process

Genes (23):
plscr3b, sgip1b, arv1, anxa6, dag1, pacsin2, fcho1, LOC100536708, pacsin1a, si:ch211-71m22, cavin4b, si:ch73-206p6, pacsin3, sgip1a, fcho2, plscr3a, zgc:91999, tcap, pacsin1b, si:dkey-62k3, dysf, si:ch211-51c14, stac3
